Glossophaga morenoi: curated Gene Ontology annotations
Source: UniProt-GOA
Evidence codes: ISS sequence or structural similarity

mitochondrial inner membrane (cellular component, GO:0005743)
- MT-CYB (Cytochrome b): located in, ISS
